Relations of Homo sapiens ATP6V1C2 in curated interaction databases, through Pathway Commons

ATP6V1C2 interacts with ACTL6B (BioGRID) [PMID 33961781]; ATP6V1A (IntAct/BioGRID) [PMID 26186194, 26496610, 28514442, 33961781]; ATP6V1B1 (IntAct/BioGRID) [PMID 26186194, 28514442, 33961781]; ATP6V1B2 (IntAct/BioGRID) [PMID 26186194, 26496610, 28514442, 33961781]; ATP6V1C1 (IntAct/BioGRID) [PMID 26186194, 28514442, 33961781]; ATP6V1D (IntAct/BioGRID) [PMID 26186194, 28514442, 33961781]; ATP6V1E1 (IntAct/BioGRID) [PMID 26186194, 28514442, 33961781]; ATP6V1E2 (IntAct/BioGRID) [PMID 26186194, 28514442, 33961781]; ATP6V1F (IntAct/BioGRID) [PMID 26186194, 28514442, 33961781]; ATP6V1G1 (IntAct/BioGRID) [PMID 26186194, 26496610, 28514442, 33961781]; ATP6V1G2 (IntAct/BioGRID) [PMID 26186194, 28514442, 33961781]; C18orf21 (BioGRID) [PMID 33961781]; CCR1 (BioGRID) [PMID 33961781]; CKM (IntAct/BioGRID) [PMID 26186194, 28514442, 33961781]; DMXL1 (IntAct/BioGRID) [PMID 26186194, 28514442, 33961781]; ECSIT (IntAct/BioGRID) [PMID 26496610]; FYN (BioGRID) [PMID 33961781]; GOLGA2 (IntAct/BioGRID) [PMID 21516116, 25416956, 32296183]; HECTD1 (BioGRID) [PMID 26186194]; HPCAL1 (BioGRID) [PMID 33961781]; KLHL24 (IntAct/BioGRID) [PMID 32296183]; KRTAP12-2 (IntAct/BioGRID) [PMID 32296183]; MAGEA2 (BioGRID) [PMID 26496610]; MAGEA2B (BioGRID) [PMID 26496610]; MAGEA6 (IntAct) [PMID 26496610].
ATP6V1C2 interacts with MEOX2 (BioGRID) [PMID 32296183]; METTL15 (BioGRID) [PMID 33961781]; MRPS9 (IntAct/BioGRID) [PMID 26496610]; MYC (BioGRID) [PMID 36424410]; NEU2 (BioGRID) [PMID 33961781]; PAX6 (IntAct/BioGRID) [PMID 32296183]; PDCD10 (IntAct/BioGRID) [PMID 26186194, 28514442, 33961781]; POTEF (IntAct/BioGRID) [PMID 26186194, 28514442, 33961781]; REL (IntAct/BioGRID) [PMID 32296183]; SPANXN3 (IntAct/BioGRID) [PMID 32296183]; STK24 (IntAct/BioGRID) [PMID 26186194, 28514442, 33961781]; SYT5 (IntAct/BioGRID) [PMID 26186194, 28514442, 33961781]; TOMM34 (BioGRID) [PMID 33961781]; TTC9C (IntAct/BioGRID) [PMID 26496610]; VAMP3 (BioGRID) [PMID 33961781]; VRK1 (BioGRID) [PMID 33961781]; WASF1 (IntAct/BioGRID) [PMID 26186194, 28514442, 33961781]; ZC3HC1 (IntAct/BioGRID) [PMID 26186194, 28514442, 33961781].